Set: Smooth Muscle cells - Respiratory System
Species: Homo sapiens
Database: Enrichr library HuBMAP ASCTplusB augmented 2022
Set type: marker genes of a cell type
Resource: https://hubmapconsortium.github.io/ccf-asct-reporter/

Genes (102):
BGN ADAMTSL1 FAM162B PODN CALHM5 VSTM4 EMILIN1 GSTM5 WFDC1 LRRC32 MYLK CSPG4 MASP1 EFEMP2 LRP1 PCDH18 CD248 ADAMTS8 PAMR1 FIBIN MFAP4 ACTA2 CSDC2 SCARF2 PRPH2
SGIP1 TEK HSPB6 LUM RCN3 THBS2 GAS6 SPARC ADAMTS2 LRRC15 COL16A1 C1QTNF5 ADAMTS5 MYL9 DKK3 HSPB2 LRRC17 COL15A1 CNN1 SEMA5A ADAMTS1 TMEM119 FAP DDR2 COX7A1
PLAC9 CPED1 FGF7 MXRA8 TBX5 HSPB7 COL14A1 IRAG1 PDGFRA CXCL12 WNT2 MRGPRF PDGFRB ADGRL4 GALNT15 JAM2 LDB2 COL6A3 RASL12 C1QTNF2 TAGLN LMOD1 FBN1 LAMA4 F10
LZTS1 RHOJ ANGPTL2 CRISPLD2 DENND2A MXRA5 NTM AEBP1 KIAA1755 PTN IGFBP5 NEXN PCOLCE FOXF1 COL1A2 THY1 TCEAL7 ACTG2 ADAM33 GLT8D2 PDE5A C1QTNF7 PRKG1 FAM180A MMP2
PDZRN3 DCN
